Organism: Homo sapiens
Source: Enrichr library DisGeNET
Set type: genes associated with a disease
Resource: https://www.disgenet.org

Genes (161):
COPD, ADAM33, CCL17, MIR21, HLA-DQB1, CD14, SYCP2L, CCR4, ADAM12, SLCO6A1, KHSRP, HIF1A, CCL13, LAMA3, LEP, TNF, CD19, CLC, PLAT, KNG1, ETS1, HDC, IL4, TLR3, RORC,
DEFB4A, S100A7, NEUROD1, IL10, PGM3, TSLP, CHI3L1, TRPV1, ACTB, IL13, MUC5AC, ICOS, TUBB4B, PHF11, SLC3A2, SPP1, IFNA13, FOXP3, IFNG, PIK3CA, HRH4, IRF4, IL17D, FCN2, FOXO3,
CXCR1, COX4I2, CXCR4, AGT, STAT6, FCRL3, CSF2, SIGLEC7, NLRP3, IL4R, POTEF, HHAT, RNASE3, ST8SIA2, IL1RN, PIK3AP1, IL18, MYDGF, FLNC, ABCA1, BCL2L12, NKAIN3, IL23R, IL33, DEFB4B,
IL2RA, BLK, IL3, HRH1, MS4A2, FOXJ1, PTGDR, FCGR3A, IL9, NOD1, RBFOX1, PSIP1, TLR4, TGFBR2, FCER1A, IL17A, MMP9, SDAD1, MIPOL1, CRLF2, PIK3CD, TSPO, SIT1, CXCL8, HCLS1,
MBL2, IL1A, TNFSF4, BPIFA1, SLC25A46, IL27, PIK3CB, DEFB1, AHR, PRDM16, TIMD4, SPINK5, IFNLR1, IRAK4, BDNF, IL2RB, FTO, EGR1, EPX, RAG2, CASP1, EDA, SERPINE1, MIR143, GATA3,
SCGB1A1, MRPL4, GSTK1, FCGR2B, ACE, CXCR2, PLCG2, IL5, SSTR1, CUX1, PTGDR2, FCGR2C, FLG, NGF, NR3C1, LINC01426, HNMT, CD1C, LINC00486, USF2, TLR8, WNT2B, PIK3CG, VIM, F2RL1,
MIR126, ORMDL3, IL12B, ISG20, CHRM3, IL1B, CCL7, FN1, ICAM1, IFNA1, TNFRSF1B

Set: Allergic rhinitis (disorder)
